Organism: Caenorhabditis elegans
Source: Alliance of Genome Resources disease annotations
Evidence codes: IEA electronic annotation

Associated genes (1):
- F59F5.3 (Protein kinase domain-containing protein): implicated via orthology, IEA based on Pdgfrb (Mmu)

Disease: severe nonproliferative diabetic retinopathy
Identifier: DOID:8946
Synonyms: high risk non proliferative diabetic retinopathy; severe NPDR
Parent terms: is a background diabetic retinopathy
